# cellular response to superoxide (GO:0071451)

Organism: Homo sapiens
Source: miEAA, GO Annotations indirect mature

microRNAs (3):
hsa-miR-10a-5p, hsa-miR-1229-3p, hsa-miR-130b-5p
